# chondrosarcoma

Organism: Homo sapiens
Source: GenCC gene-disease validity submissions

Genes (1):
- EXT1 (exostosin glycosyltransferase 1): strong (autosomal dominant, Genomics England PanelApp) PMID:10441575 PMID:23770606

Identifier: MONDO:0008977
